# Long fingers

Organism: Homo sapiens
Source: Enrichr library DisGeNET
Set type: genes associated with a disease
Resource: https://www.disgenet.org

Genes (13):
ALG3 COL11A1 EBP FLNA GATAD2B GRIN2B MAP3K7 NFIX PSMB8 SMS TBR1 TBX4 XYLT2
